Organism: Homo sapiens
Source: MSigDB 2026.2.Hs, GO biological process

Members (104):
ACVR2B, ATP6AP2, BASP1, BHLHE40, BHLHE41, BMP2, BMPR2, CDX1, CDX2, CDX4, CELSR2, CER1, COBL, CRB2, CRIPTO, CYP26C1, DAND5, DCANP1, DDIT3, DLL1, FOXA2, FOXB1, FOXC1, FOXC2, FZD5,
GATA4, HELT, HES1, HES2, HES3, HES4, HES5, HES6, HES7, HEY1, HEY2, HEYL, HHEX, HOXA3, HOXA4, HOXA5, HOXA6, HOXA7, HOXA9, HOXB3, HOXB4, HOXB5, HOXB6, HOXB7, HOXB9,
HOXC4, HOXC5, HOXC6, HOXC9, HOXD3, HOXD4, HOXD8, HOXD9, KDM2B, KRIT1, LEFTY1, LEFTY2, LFNG, LHX1, MESP1, MESP2, NEUROG1, NKD1, NKX3-1, NOG, OTX2, PBX3, PCSK5, PLD6, PLXNA2,
PPP2R3A, PRICKLE1, RIPPLY1, RIPPLY2, SEMA3C, SHH, SIX2, SKI, SMAD2, SSBP3, TAF10, TASOR, TBX1, TBX18, TBX3, TBXT, TCAP, TDRD1, TDRD5, TDRD6, TDRD7, TDRKH, TGFBR1, TIFAB, WLS,
WNT5A, WNT8A, WT1, ZIC3

Gene set: GOBP_ANTERIOR_POSTERIOR_PATTERN_SPECIFICATION
anterior/posterior pattern specification
Exact source: GO:0009952
